Organism: Drosophila melanogaster
Source: Alliance of Genome Resources curated wild-type expression

Genes expressed here (2):
- DIP-gamma (Dpr-interacting protein gamma): (adult stage, in situ reporter) PMID:26687361
- nAChRalpha7 (nicotinic Acetylcholine Receptor alpha7): (adult stage, immunohistochemistry) PMID:19306209

Further genes annotated to more specific terms (1):
VGlut

Structure: horizontal system neuron
Giant neuron with wide-field dendritic arborization in lobula plate layer 1 (Shinomiya et al., 2022). This arborization is flattened in the anterior-posterior axis (Scott et al., 2002). Most of its input is from T4a and T5a neurons (Shinomiya et al., 2022). Its axon extends medially and ventrally to innervate the adult protocerebrum (Scott et al., 2002). It is involved in the optomotor response (Heisenberg et al., 1978; Schnell et al., 2010) and responds to horizontal motion with graded membrane potential changes in a directional-selective way (Schnell et al., 2010).
Identifier: FBbt:00003917
Synonyms: giant horizontal cell; HS; HS cell
Parent terms: is a lobula plate giant neuron; is a adult visual projection neuron
Child terms with annotated genes: ventral giant horizontal cell HSS (1)
